Disease: inflammatory bowel disease 19
Species: Rattus norvegicus
Database: Rat Genome Database disease ontology annotations
Description: An inflammatory bowel disease that has material basis in variation in the chromosome region 5q33.1.
Identifier: DOID:0110890
Synonyms: IBD19; inflammatory bowel disease (Crohn disease) 19
Parent terms: is a monogenic disease; is a inflammatory bowel disease
Evidence codes: ISO sequence orthology

Genes annotated directly (1):
- Irgm (immunity-related GTPase M): ISO from CTD; ISO from ClinVar; ISO from OMIM
